# GOMF_QUATERNARY_AMMONIUM_GROUP_TRANSMEMBRANE_TRANSPORTER_ACTIVITY

Organism: Mus musculus
Source: MSigDB 2026.2.Mm, GO molecular function

quaternary ammonium group transmembrane transporter activity

Members (18):
Slc6a12, Slc22a15, Slc6a20a, Slc22a4, Slc6a20b, Slc22a16, Slc25a29, Slc22a1, Slc6a14, Slc22a2, Slc16a9, Slc22a3, Slc44a4, Slc22a21, Slc25a20, Slc25a19, Slc22a5, Slc22a8

Exact source: GO:0015651
